Organism: Mus musculus
Source: miEAA, NPInter mature

microRNAs (11):
mmu-miR-883b-3p mmu-miR-883a-3p mmu-miR-181a-5p mmu-miR-191-3p mmu-miR-421-3p mmu-miR-181c-5p mmu-miR-9-3p mmu-miR-340-3p mmu-miR-3099-3p mmu-miR-320-3p mmu-miR-24-1-5p

microRNA set: Slc25a12
